# NONHSAG031629

Organism: Homo sapiens
Source: miEAA, NPInter mature

microRNAs (5):
- hsa-miR-214-5p
- hsa-miR-339-5p
- hsa-miR-376c-3p
- hsa-miR-493-5p
- hsa-miR-494-3p
